Organism: Mus musculus
Source: Enrichr library miRTarBase 2017
Set type: experimentally supported targets of a microRNA
Resource: http://mirtarbase.mbc.nctu.edu.tw/

Genes (14):
Bckdk, Cx3cr1, Dcun1d3, Mat2a, Pbxip1, Pcdh19, Plekhg1, Rpl23, Rragd, Serp1, Tmbim1, Tmem201, Ubp1, Ubtf

Set: mmu-miR-484
